ventricular tachycardia
Mus musculus, Mouse Genome Informatics, Mammalian Phenotype annotations of single-gene genotypes

rapid beating of the heart originating in an ectopic focus in the heart ventricle

Identifier: MP:0008950
Synonyms: V tach; ventricular tachyrhythmia; wide-complex tachycardia
Parent terms: is a increased heart rate; is a ventricular arrhythmia

Genes whose perturbation gives this phenotype (23):
- Asph (aspartate-beta-hydroxylase): Asph<tm1Egk>/Asph<tm1Egk> PMID:17224479
- Bag5 (BCL2-associated athanogene 5): Bag5<em1Asay>/Bag5<em1Asay> PMID:35044787
- Calm1 (calmodulin 1): Calm1<em1Allg>/Calm1<+> PMID:37589122
- Camk2n1 (calcium/calmodulin-dependent protein kinase II inhibitor 1): Camk2n1<em1Lyg>/Camk2n1<em1Lyg> PMID:33746041
- Casq2 (calsequestrin 2): Casq2<tm1Kpfe>/Casq2<tm1Kpfe> PMID:16932808; Casq2<tm1Jse>/Casq2<tm1Jse> PMID:17607358; Casq2<tm2Jse>/Casq2<tm2Jse> PMID:17607358; 2 more
- Des (desmin): Des<tm1.1Ccrs>/Des<tm1.1Ccrs> PMID:25394388; Des<tm1.1Ccrs>/Des<+> PMID:25394388
- Fkbp1b (FK506 binding protein 1b): Fkbp1b<tm1Amks>/Fkbp1b<tm1Amks> PMID:12837242
- Gja1 (gap junction protein, alpha 1): Gja1<tm2(Gjb1)Kwi>/Gja1<tm2(Gjb1)Kwi> PMID:10996788; Gja1<tm3Gfi>/Gja1<+> PMID:18077386
- Hrc (histidine rich calcium binding protein): Hrc<tm1.1Desa>/Hrc<tm1.1Desa> PMID:28859293
- Kcne3 (potassium voltage-gated channel, Isk-related subfamily, gene 3): Kcne3<tm1Gwab>/Kcne3<tm1Gwab> PMID:24225147
- Kcne5 (potassium voltage-gated channel subfamily E regulatory subunit 5): Kcne5<tm1Lex>/Y PMID:30289750; Kcne5<em1Mdcb>/Y PMID:30289750
- Nos1ap (nitric oxide synthase 1 (neuronal) adaptor protein): Nos1ap<tm1Tsso>/Nos1ap<tm1Tsso> PMID:27170476
- Obscn (obscurin, cytoskeletal calmodulin and titin-interacting RhoGEF): Obscn<tm1.1Geno>/Obscn<tm1.1Geno> PMID:28630914
- Ppp1r13l (protein phosphatase 1, regulatory subunit 13 like): Ppp1r13l<tm1.1Xlu>/Ppp1r13l<tm1.1Xlu> PMID:25691752
- Rangrf (RAN guanine nucleotide release factor): Rangrf<tm1.1Tke>/Rangrf<tm1.1Tke> PMID:35533905
- Rapgef4 (Rap guanine nucleotide exchange factor (GEF) 4): Rapgef4<tm1.2Chen>/Rapgef4<tm1.2Chen> PMID:23363625
- Rbm20 (RNA binding motif protein 20): Rbm20<em1Hide>/Rbm20<em1Hide> PMID:33110103
- Ryr2 (ryanodine receptor 2, cardiac): Ryr2<tm1Sgp>/Ryr2<+> PMID:15890976; Ryr2<tm1Slh>/Ryr2<+> PMID:16873551; Ryr2<tm2Amks>/Ryr2<+> PMID:18483626; 7 more
- Scn5a (sodium channel, voltage-gated, type V, alpha): Scn5a<tm1Agrc>/Scn5a<+> PMID:11972032; Scn5a<tm1Agrc>/Scn5a<+> PMID:21097662; Scn5a<tm1Clhh>/Scn5a<+> PMID:16403066; 3 more
- Sp4 (trans-acting transcription factor 4): Sp4<tm1Krc>/Sp4<tm1Krc> PMID:11007485
- Tbx5 (T-box 5): Tbx5<tm1.1Jse>/Tbx5<+> PMID:16870172; Tbx5<tm1Jse>/Tbx5<+> PMID:16870172
- Tecrl (trans-2,3-enoyl-CoA reductase-like): Tecrl<em1Bcgen>/Tecrl<em1Bcgen> PMID:35577932
- Tnnt2 (troponin T2, cardiac): Tnnt2<tm2.1Feah>/Tnnt2<+> PMID:27936050
